Organism: Homo sapiens
Source: Gene Ontology annotations
Aspect: molecular function
Evidence codes: IEA electronic annotation; IMP mutant phenotype

Genes annotated directly (1):
- SLC17A9 (solute carrier family 17 member 9): enables, IMP PMID:23467297; IEA

GO term: purine nucleotide uniporter activity
Catalysis of the active transport of purine nucleotides across a membrane by a mechanism involving conformational change, where energy for active transport is derived from membrane potential if the solute is charged.
Identifier: GO:0160042
Parent terms: is a purine nucleotide transmembrane transporter activity; is a membrane potential driven uniporter activity
